HEYA8
Homo sapiens, Harmonizome dataset Achilles Cell Line Gene Essentiality Profiles

cell line derived from ovary (Cancer Cell Line Encyclopedia)

Set type: cell line
Association: gene-cell line associations by sensitivity of cell line to gene knockdown
Measurement: relative cell proliferation

Increased fitness (152):
TP53 CTSH DNA2 MED9 GGT3P ULBP3 GGTLC1 SHLD2 PDE6C ELOB SLC25A15 KCNB2 HBD LGSN ADH1A PYCR2 MYOC ZMYND11 CYSLTR1 MT1F GJA4 SPTBN4 CAPN11 ASF1B NAAA
MPG NLK PC NRIP3 NME6 KRT73 PKN3 PTH2R NFKBIA TSHZ3 LTK PTPN1 NT5M CCNT2 SLC30A7 PRPF8 GDF11 OVOL1 RUFY1 TSC2 FABP1 RDH8 RHOJ RAPGEF4 IFNA2
AMDHD2 ARHGEF3 PDSS1 ARHGEF19 KLF5 OR10A5 TFDP3 PGM1 DLX6 COL4A2 EDAR KCNA1 GJA5 SOX9 LEFTY2 PEX12 RAP1GDS1 RBM15 KLF6 SFXN1 BST2 P2RY13 MTMR14 MYBL1 COPS8
POMC TBX3 SLC12A3 SPR HLA-DMB USP34 ADAR GALE RNF112 AHCY TRAPPC8 ARSB HTR1D DCP1B PPP2R5A DHRS13 UBE2D2 OSTM1 ESRRA KIR2DS4 TLR6 RNASET2 LOC100506859 KDM3B ADH1B
GSDME GLIS1 GGT1 CHD8 TMEM14A SLC35E4 ASNS IL17C KAT2A PSAP CCL26 SPI1 FBH1 CYP2D6 SHC1 VTI1A PDIA6 DNAJC7 PRKD3 RASGRP3 PAPPA2 ATP8B1 KCNJ11 ZNF141 CYP21A1P
NLGN1 STEAP3 MET CAPN9 TMPRSS4 HRAS CST2 MMP14 TNS3 RAB9A LOC442028 THADA GTF2A1L NCBP2 PPP1R10 ZNF775 HNRNPA3P1 CPA6 TCF20 TAF10 SLC22A7 YPEL2 ZNF500 METTL4 RABIF
DAP TDRD9

Decreased fitness (151):
RC3H2, OR7E5P, NCS1, MAPKAP1, SLCO1B1, ANAPC16, FZD3, SERPINB2, VN1R1, SCD, AKIP1, PIK3R2, PRCP, GABPB1, CSAD, GATAD1, MYO3A, OPN5, ACSL3, LEPROT, DSCAML1, RBBP4, HSD17B11, FBXW4P1, CLDN18,
AP3M2, FBXO11, SCN1A, STON1, ASL, SEM1, KRT79, CHFR, PAPOLG, HOMEZ, ZNF329, GK5, POP7, ABCC5, CD58, TEC, TAAR6, AKNA, LYPLAL1, PSMC2, AMY2B, MAP3K13, RTF1, PAQR6, APAF1,
FBXO27, TRIP10, BRF2, NAA38, LBP, EVX1, ZNF154, EFNB2, ATG4B, FPGS, HNMT, ZBTB3, RAB11A, ADGRF1, UBAP2, PLPPR1, POLR2J, BRIP1, CPPED1, CRELD2, FBXW2, ACTR3, CHD1, SMPDL3B, POLR3G,
AMY2A, AGPS, TWF1, CD36, DDAH1, TRPM2, RND3, MS4A14, NCBP3, EHMT2, CAMK4, ARSL, C6orf118, ATXN10, PAK2, GDF2, SLC16A12, PPP1R12B, NMBR, ST13P4, TFB1M, SLC16A6, KIF20A, SHBG, EIF2AK3,
PHACTR4, MARF1, BRMS1, ADAM21, RIOK1, NUMBL, RIC8B, IL10, DGKA, PRKAA1, RRAGC, USP7, PCDH11X, HYLS1, ZNF322, TCL1A, SMC1A, TBC1D2B, RASSF2, NFATC2, DDX4, TFB2M, F11R, PDE6B, NAV3,
RIPK1, PHACTR3, NME5, DHX37, MS4A4A, TULP3, HAUS1, DGKB, DDX52, KCTD3, HPCAL1, GALR2, RNF167, POLN, ENAH, KRR1, SLC2A11, DPP6, CD46, IFT27, NECTIN3, PRKCSH, TRHR, UBQLNL, RBPJ,
PDAP1
